Phenotype: Dyslexia
Organism: Homo sapiens
Source: Human Phenotype Ontology gene annotations
A learning disorder characterized primarily by difficulties in learning to read and spell. Dyslectic children also exhibit a tendency to read words from right to left and to confuse letters such as b and d whose orientation is important for their identification. Children with dyslexia appear to be impaired in phonemic skills (the ability to associate visual symbols with the sounds they represent).
Identifier: HP:0010522
Synonyms: Reading disability
Parent terms: is a Specific learning disability

Genes with this phenotype in their diseases (35):
- TREM2 (triggering receptor expressed on myeloid cells 2): Semantic dementia (ORPHA:100069, frequent); Behavioral variant of frontotemporal dementia (ORPHA:275864, very frequent)
- TCF12 (transcription factor 12): hypogonadotropic hypogonadism 26 with or without anosmia (OMIM:619718, 1/12)
- INPP4A (inositol polyphosphate-4-phosphatase type I A): neurodevelopmental disorder with growth impairment, quadriparesis, and poor or absent speech (OMIM:621354, 1/17)
- GRN (granulin precursor): Semantic dementia (ORPHA:100069, frequent); Behavioral variant of frontotemporal dementia (ORPHA:275864, very frequent)
- GABRA1 (gamma-aminobutyric acid type A receptor subunit alpha1): Childhood absence epilepsy (ORPHA:64280, occasional)
- GABRG2 (gamma-aminobutyric acid type A receptor subunit gamma2): Childhood absence epilepsy (ORPHA:64280, occasional)
- PSEN1 (presenilin 1): Semantic dementia (ORPHA:100069, frequent); Behavioral variant of frontotemporal dementia (ORPHA:275864, very frequent)
- GCLC (glutamate-cysteine ligase catalytic subunit): Glutamate-cysteine ligase deficiency (ORPHA:33574, occasional)
- APC (APC regulator of Wnt signaling pathway): 5q22 microdeletion syndrome (ORPHA:261584, frequent)
- VPS41 (VPS41 subunit of HOPS complex): Autosomal recessive cerebellar ataxia-movement disorder syndrome (ORPHA:95434, frequent)
- GABRB3 (gamma-aminobutyric acid type A receptor subunit beta3): Childhood absence epilepsy (ORPHA:64280, occasional)
- SQSTM1 (sequestosome 1): Behavioral variant of frontotemporal dementia (ORPHA:275864, very frequent)
- MAP1B (microtubule associated protein 1B): periventricular nodular heterotopia 9 (OMIM:618918, 6/15)
- CHMP2B (charged multivesicular body protein 2B): Semantic dementia (ORPHA:100069, frequent); Behavioral variant of frontotemporal dementia (ORPHA:275864, very frequent)
- TMEM106B (transmembrane protein 106B): Semantic dementia (ORPHA:100069, frequent); Behavioral variant of frontotemporal dementia (ORPHA:275864, very frequent)
- OPA3 (outer mitochondrial membrane lipid metabolism regulator OPA3): Autosomal dominant optic atrophy and cataract (ORPHA:67036, occasional)
- SPTAN1 (spectrin alpha, non-erythrocytic 1): neuronopathy, distal hereditary motor, autosomal dominant 11 (OMIM:620528, 1/1)
- FRMD5 (FERM domain containing 5): neurodevelopmental disorder with eye movement abnormalities and ataxia (OMIM:620094, 1/8)
- NIPA2 (NIPA magnesium transporter 2): 15q11.2 microdeletion syndrome (ORPHA:261183, frequent)
- RFC4 (replication factor C subunit 4): Morimoto-Ryu-Malicdan neuromuscular syndrome (OMIM:621010, 1/1)
- NIPA1 (NIPA magnesium transporter 1): 15q11.2 microdeletion syndrome (ORPHA:261183, frequent)
- UBR5 (ubiquitin protein ligase E3 component n-recognin 5): neurodevelopmental disorder with speech delay and behavioral abnormalities (OMIM:621372, 1/1)
- SPTBN1 (spectrin beta, non-erythrocytic 1): developmental delay, impaired speech, and behavioral abnormalities (OMIM:619475, 1/29)
- TUBG1 (tubulin gamma 1): 15q11.2 microdeletion syndrome (ORPHA:261183, frequent)
- LRRC7 (leucine rich repeat containing 7): autosomal dominant intellectual developmental disorder 77 (OMIM:621415, 2/2)
- STIM1 (stromal interaction molecule 1): Stormorken syndrome (OMIM:185070)
- JRK (Jrk helix-turn-helix protein): Childhood absence epilepsy (ORPHA:64280, occasional)
- PLA2G6 (phospholipase A2 group VI): PLA2G6-related neurodegeneration, adult-onset (ORPHA:199351, frequent)
- MAPT (microtubule associated protein tau): Semantic dementia (ORPHA:100069, frequent); Behavioral variant of frontotemporal dementia (ORPHA:275864, very frequent)
- VPS13D (vacuolar protein sorting 13 homolog D): Autosomal recessive cerebellar ataxia-movement disorder syndrome (ORPHA:95434, frequent)
- CACNA1H (calcium voltage-gated channel subunit alpha1 H): Childhood absence epilepsy (ORPHA:64280, occasional)
- VCP (valosin containing protein): Behavioral variant of frontotemporal dementia (ORPHA:275864, very frequent)
- DNAAF4 (dynein axonemal assembly factor 4): dyslexia (OMIM:127700)
- SARDH (sarcosine dehydrogenase): Sarcosinemia (ORPHA:3129, occasional)
- PNKP (polynucleotide kinase 3'-phosphatase): Ataxia-oculomotor apraxia type 4 (ORPHA:459033, occasional)
